# MBD-R2

Organism: Drosophila melanogaster
Source: ChIP-Atlas target genes
Method: ChIP-seq peaks within 1 kb of the transcription start site, averaged over public experiments; at most 1,000 genes are listed

Genes ranked by mean peak score (1000):
ORY, Snx27, Capr, RhoGAP19D, CG1812, TAF1C-like, MESK2, capu, Pde11, CG15160, CG2924, pod1, C3G, PRL-1, EndoGI, alph, CG31041, jagn, Socs16D, Sec61alpha, Daxx, ATbp, Cul5, Bicra, mnb,
CG6788, CrebB, osa, Pxt, CG11030, su(w[a]), Su(var)2-HP2, Sec61beta, CG11964, Hacl, RtGEF, La, Pvr, bdg, SmE, CG34132, CG9368, Prtl99C, CG42592, Atg16, Atx2, CkIalpha, PlexB, spoon, Usp16-45,
Ca-beta, Rme-8, CG31051, Sec23, MTA1-like, Pym, stx, ras, bun, foi, GstO1, Nup358, myo, ey, Naa30A, CG11409, brat, Lasp, Dab, CG43954, Fibp, Deaf1, CG13917, SMC1, Hsp68,
Lrr47, Fatp1, Zn72D, Taf4, shep, RpS30, RpL32, CG7943, heph, CG2003, bchs, CG12163, janB, janA, Sry-beta, Sry-alpha, UbcE2M, Dhps, Stat92E, STUB1, Paip2, mi, RabX1, Or9a, Neb-cGP,
M6, Glg1, CG4502, cyst, CG4612, Brca2, mRpS17, Nop60B, MCU, Prosalpha7, CG1671, eIF3a, CG1074, Sumo, TER94, Sf3a1, Irc, rux, MCTS1, CG5916, Mic26-27, CG10098, Alh, RpS13, Pp2A-29B,
CSN8, Zdhhc8, BCL7-like, ave, Rpn6, msl-1, CG10336, mRpL3, Graf, CG9776, CG14645, CngB, Spn, udd, Cul4, 14-3-3epsilon, P5CDh1, CG14563, CG14561, CG31122, CG10864, rut, aux, CG31516, Ubc6,
RpL41, NaCP60E, Rho1, CG8414, Ino80, Aptx, bic, CG17574, CG31957, Mapmodulin, RtcB, Scsalpha1, norpA, mRpL33, Wdr33, CG2182, Papss, Chc, CG6325, Top1, klar, BORCS6, Ptp61F, 312, CG6966,
mam, RN-tre, conv, Sps1, Dd, CG1486, Pss, TTLL4A, Nubp2, mIF2, U4-U6-60K, CG7564, Tfb1, THADA, Hers, Arc2, ssh, Nmnat, Mgat1, CG43308, Rpp20, Ptpmeg2, Fdh, COX6B, CG4596,
CG33932, CG18809, hts, CalpA, CG3548, ATPsynF, vsg, SH3PX1, Nipsnap, Ptp10D, fand, RpL18A, MESR4, CG6191, CG45088, Roc1a, Incenp, Br140, unc-104, CG30349, CCT8, SCCRO4, Pex23, CG14442, Tsp39D,
Nmda1, MEP-1, AspRS, Sac1, Psf1, CG32318, Srrm1, Trp1, Mms19, Kat60, SkpA, Hmt4-20, mth, Ptpmeg, hiw, ND-B18, unc, ssp2, Nxf3, Meics, CG15445, Dap160, pths, Ptp99A, Nup153,
CG9784, CG2224, CDase, mRpL39, Prosbeta2, l(3)76BDm, asf1, prod, Vps16A, TrpRS, Tom7, CG8229, CG33199, eIF3c, CCHa1-R, sra, WRNexo, Nup43, Bin1, MFS15, PhKgamma, psidin, PIG-L, CG17562, CG12783,
CG10340, vig2, TTLL5, CG31510, Pi3K92E, Lrrk, Actbeta, gzl, eRF3, Fem-1, tea, CG1513, rump, eIF3f1, Slu7, Pkc98E, sno, REG, CG10038, stj, CG42788, CysRS, CG30094, CG11857, RIC-3,
Sou, cert, PolrMT, Npc2a, Got2, CG14339, Lap1, Agps, mRpL17, ewg, Tudor-SN, CG3777, CG34263, CG15362, CG15356, CG1965, CG1105, Vha68-1, mTor, CG8613, Pi3K68D, Pcif1, CG8950, Mov10, mRF1,
CNBP, CG9849, CG9426, Vps45, CG9393, rg, CG32767, CG15465, CG12118, PolZ2, CG2926, wda, Pex11c, Taf8, Mvb12, Sirt4, CG4119, RpS23, KLHL18, GCC185, Rnb, Drice, flr, RpS7, CG10222,
Anp, CG1764, CG1622, beta-PheRS, Sik3, RpS2, Upf1, Swip-1, EMC5, CG7029, gek, enok, mRpL53, CG33155, AGO1, eIF2gamma, Su(var)3-9, Set, NSD, BOD1, Crtc, mTTF, Rpn10, Cht2, CG8001,
dlp, Sik2, RecQ5, Acsl, nanos, CG11779, lilli, NTPase, dgrn, Xpd, Sec20, LSm1, OstDelta, CG14488, CG17712, CG17648, CG4707, CG42361, CG42360, Nab2, BRWD3, XNP, Cul3, CG6761, CG5116,
CG42488, CG16711, dao, ZnT35C, CG6184, RpL23, CG13531, Rap1, Rab21, Coa7, mbt, aurA, CG3281, unk, CG11771, CG2519, MICU3, CG11788, CG10444, enc, ema, UQCR-14, CG11629, RpS29, MED25,
Hs6st, Bub1, Nin, mdlc, CG4390, Pep, eIF4E6, Sbf, CG1951, Patr-1, bdwf, omd, mRpL37, flfl, Ubr1, Rbp1, Phm, Pask, CkIIbeta, fal, RpL7, Ripalpha, lap, RhoGAP93B, CG10055,
Cdc5, CG5282, CG1233, CG4049, CG3253, gro, CG5721, CG7881, Galphaq, CG45086, spg, Apc, Hsp110, Regnase-1, CG5199, alpha-Cat, ND-MLRQ, garz, CG8841, Pp1alpha-96A, Hip14, PolD1, Sar1, Sms, INPP5E,
mRpL40, prg, lectin-22C, Su(dx), Agpat2, Zip99C, CG34133, wit, pds5, Mppe, CG31195, Ddrgk1, mRpS24, Apc2, wcy, CG5510, CG4949, MED19, CG7430, eIF2Bbeta, Ugalt, Vps33B, Fur1, Usp1, beg,
squ, grp, Tango6, Nak, CG6923, CG43062, Sap47, mRpL41, CG8079, CG11808, Kap3, CG34348, skd, bmm, Tdrd3, Pdss2, Der-1, Cont, BEAF-32, Su(fu), CG30195, CG2852, Arp1, wap, Usp2,
Shark, Atg13, FAM21, CG11180, nsl1, c(3)G, Ttc19, Acyp2, Acn, CG43711, sud1, hppy, PIG-S, CG31974, CG11454, CG11168, sau, CG15387, Taf7, EMC1, Sirt2, CG4360, IleRS, Hem, CG13898,
eIF3b, Srp14, Patronin, EloB, car, Grip84, Rab35, GC1, CG12213, CG8768, fax, Serinc, ast, S, Hrb87F, indra, B52, Ptpa, CG9662, CG15412, tweek, osi, CG42556, CG11811, CG1407,
CG12129, Pax, CG13085, Alp12, row, Tfb5, Rtnl1, CG31917, sol, fs(1)N, DAAM, CG5114, lola, CG7785, ari-1, Gpo1, Epg5, CG43229, rngo, Cdc50, CG4622, CG18259, CG14657, CG11413, Rab3-GAP,
Rtf1, CG33230, CG13926, ABCB7, rno, mri, lic, hep, Sirt7, CG31683, CG18858, Cdc23, CdGAPr, CG10466, sav, Ublcp1, CG3631, wmd, levy, Spt3, DCAF12, fab1, CG33981, faf, PICK1,
IFT43, su(Hw), SmD3, Polr2I, Oda, CG31321, jvl, eff, und, Taf11, Rab2, Mob4, Tpc1, CG7457, scat, FucTB, Cpsf160, CG14985, Asx, grsm, Spc25, fy, emb, mthl2, TM9SF3,
CG3662, CG3626, CG3407, pkaap, crp, CG31687, CG12713, Aatf, Vps36, Liprin-beta, viaf, CG13692, CG11885, CG32280, Asciz, Ent1, lqf, Rab30, Caper, CheA56a, CG30122, BubR1, lute, pelo, hoip,
trio, CG9205, l(2)34Fd, Rab26, Rab14, Pc, RpL10Ab, CG5946, CG11597, Su(H), Nup44A, LeuRS-m, Dhc64C, CIAPIN1, ACC, NAT1, RhoGAP68F, ND-SGDH, Ppcs, CG4853, mRpS21, hdm, Ykt6, Droj2, vir,
cl, Ice1, CG7382, LRR, Coq9, CG30496, raskol, Wdr92, Prestin, Cdep, CROT, CG12877, Usp47, DnaJ-1, CG4610, prd1, bug, HisCl1, Diap2, CG7420, Rnp4F, Mcm3, IKKepsilon, CG31678, PolA1,
Tgi, Abp1, dikar, Kpc2, hrg, Coq7, Cog8, CG9667, Arl8, blp, Tnpo-SR, Snapin, HemK2, mRpL11, bves, Stt3A, HtrA2, CG13920, Cfp1, Aladin, xmas, baz, MED14, Ctr9, CG6073,
Nt5a, Sec3, COX7B, CG3358, stwl, CG3919, SLIRP2, Mkk4, Polr2J, Pex10, CG15141, CG12099, dome, Ubqn, TppII, ND-MWFE, p24-1, mask, Spase22-23, Acp95EF, CG31373, CG31278, CG14684, mago, imd,
Ythdc1, Tmtc3, Hacd2, Dp1, CG14966, CG12010, GluProRS, AP-1sigma, Vps24, TAF1B, Suv3, Invadolysin, CG42759, sicily, qm, Xpc, Srp19, CG8152, CG14834, CG10139, kibra, Idh3a, CoRest, ergic53, cold,
VhaPPA1-1, Ipk2, z, boi, ND-B14.7, ERp44, CG3632, CG10949, Arpc2, htk, ReepB, CG11396, brun, Gbeta76C, CG8765, CG2614, PI31, Apt1, eIF4G2, CG33111, mEFTs, Dhc36C, NELF-B, CG5174, CG12155,
Rad60, EloA, CG6066, CG5880, Plap, Tmem43, CG3520, lncRNA:CR32368, CG31922, Gga, tsu, nclb, Spec2, RpL13A, Pgm2a, CG9331, CG30016, CG30015, Dph4, SpdS, Calr, CG34313, CG32832, CG32243, CG31743,
CG11357, CG9705, mus302, CG9135, RSG7, MESR6, CG2790, CG12851, Pal2, pix, Srp68, mRpS5, ZnT49B, CG8778, Prx2, Girdin, MnM, ksh, bai, Ythdf, Pfrx, CG9646, CG14200, CG12204, plu,
RpS18, PCNA, Nf-YA, Srg3, Bet3, lost, Su(z)2, Pdrg1, Pal1, Mef2, CG9853, CG6420, CG14244, eag, CG9030, CG3625, polybromo, CG33170, CG33169, RanBPM, kis, pre-mod(mdg4)-Z, pre-mod(mdg4)-T, pre-mod(mdg4)-P, pre-mod(mdg4)-L,
pre-mod(mdg4)-K, pre-mod(mdg4)-J, pre-mod(mdg4)-I, pre-mod(mdg4)-H, pre-mod(mdg4)-G, pre-mod(mdg4)-B, CG5757, CG5098, CG18011, mib1, Oatp30B, ClC-c, CG5235, RIOK2, GlnRS, alien, Try29F, CG18661, l(1)10Bb, SIDL, Gapvd1, CG12241, dind, CG7706, swm,
Ctu2, pad, SF2, CG7326, Dora, slo, Ppox, CG9044, inc, eIF1A, Vps39, CG14795, CG11248, Als2, Syt14, CG9795, zip, uzip, slmo, IPIP, CG34179, ArfGAP1, mys, mRpL4, fs(1)h,
CG4440, cmet, cana, homer, bigmax, Liprin-alpha, Hmu, Sec5, Cog3, vig, Slik, Rpn8, CG4332, CG4318, Prosalpha6, Npc1a, COX7A, Bcs1, Arl2, bys, RpS6, CG16986, CG16985, CG12182, tud,
gudu, CG5149, abo, SCAR, Ilk, Trmt112, RabGGTa, ATPsynG, CG18870, RhoGAP15B, CG13001, Iswi, CG33672, Mvk, eIF4G1, orb, Cdc16, ClpP, CtsL4, CG15118, CG15111, Ntmt, CaBP1, peo, CG42814
